Organism: Sus scrofa
Source: Gene Ontology annotations
Aspect: biological process
Evidence codes: IEA electronic annotation

Genes annotated directly (3):
- ENPP3 (ectonucleotide pyrophosphatase/phosphodiesterase 3): involved in, IEA
- PTPN6 (protein tyrosine phosphatase non-receptor type 6): involved in, IEA
- FER (FER tyrosine kinase): involved in, IEA

GO term: negative regulation of mast cell activation involved in immune response
Any process that stops, prevents, or reduces the frequency, rate, or extent of mast cell activation as part of an immune response.
Identifier: GO:0033007
Parent terms: is a negative regulation of immune effector process; is a negative regulation of mast cell activation; is a negative regulation of immune response
Regulates: negatively regulates mast cell activation involved in immune response
